PLEK2 (Homo sapiens): relations recorded in curated interaction databases

PLEK2 interacts with DDRGK1 (BioGRID) [PMID 35831314]; DGCR8 (BioGRID) [PMID 22939629]; EGFR (BioGRID) [PMID 31182136]; GNB2 (BioGRID) [PMID 37689310]; INPPL1 (BioGRID) [PMID 22939629, 31498891]; KLC4 (BioGRID) [PMID 35831314]; KRAS (BioGRID) [PMID 30639242]; MYC (BioGRID) [PMID 29467282, 36002342]; NR2C2 (BioGRID) [PMID 30463901]; RPS19 (BioGRID) [PMID 22939629]; ZNRD2 (BioGRID) [PMID 33961781].